microRNA set: Tram1l1
Species: Mus musculus
Database: miEAA, miRTarBase mature

microRNAs (2):
mmu-let-7b-5p, mmu-miR-3968
